Transcription factor: Rad21 (RAD21 cohesin complex component) (part 1 of 5)
Species: Mus musculus
Database: TFLink, small- and large-scale evidence

Targets (16894):
1110004F10Rik, 1500011B03Rik, 1600014C23Rik, 1700001K19Rik, 1700001O22Rik, 1700003F12Rik, 1700003H04Rik, 1700009N14Rik, 1700010I14Rik, 1700018B08Rik, 1700019A02Rik, 1700020L13Rik, 1700020N01Rik, 1700025C18Rik, 1700028K03Rik, 1700029H14Rik, 1700031F05Rik, 1700056E22Rik, 1700064H15Rik, 1700069L16Rik, 1700102P08Rik, 1700109H08Rik, 1700113H08Rik, 1810010H24Rik, 1810024B03Rik,
1810049J17Rik, 1810062G17Rik, 2010109A12Rik, 2010315B03Rik, 2200002D01Rik, 2210016L21Rik, 2210017I01Rik, 2210418O10Rik, 2310003L06Rik, 2310009B15Rik, 2310022A10Rik, 2310033P09Rik, 2310034G01Rik, 2310057M21Rik, 2310061I04Rik, 2410002F23Rik, 2410137M14Rik, 2510039O18Rik, 2610008E11Rik, 2610021A01Rik, 2610042L04Rik, 2610318N02Rik, 2700049A03Rik, 2810021J22Rik, 2810408A11Rik,
2900026A02Rik, 3110001I22Rik, 3110070M22Rik, 3110082J24Rik, 3300002I08Rik, 4833439L19Rik, 4921504E06Rik, 4921508M14Rik, 4921524L21Rik, 4921528I07Rik, 4930404H24Rik, 4930407I10Rik, 4930408O17Rik, 4930438A08Rik, 4930444P10Rik, 4930447C04Rik, 4930469K13Rik, 4930470P17Rik, 4930503B20Rik, 4930503L19Rik, 4930507D05Rik, 4930513O06Rik, 4930518I15Rik, 4930519G04Rik, 4930519P11Rik,
4930522L14Rik, 4930523C07Rik, 4930524J08Rik, 4930535I16Rik, 4930544D05Rik, 4930550C14Rik, 4930553M12Rik, 4930558K02Rik, 4930564D02Rik, 4930579F01Rik, 4931422A03Rik, 4931429L15Rik, 4932414N04Rik, 4933406P04Rik, 4933408J17Rik, 4933409G03Rik, 4933411G06Rik, 4933415A04Rik, 4933421I07Rik, 4933424G06Rik, 4933427D06Rik, 4933427D14Rik, 4933428G20Rik, 4933430I17Rik, 5730507C01Rik,
5730522E02Rik, 5730596B20Rik, 6030452D12Rik, 6030469F06Rik, 6030498E09Rik, 6330409D20Rik, 6430548M08Rik, 6430550D23Rik, 6820408C15Rik, 8030441M13Rik, 8030474K03Rik, 9030612E09Rik, 9030624G23Rik, 9130008F23Rik, 9130213A22Rik, 9130230L23Rik, 9230106D20Rik, 9230109A22Rik, 9430015G10Rik, 9430069I07Rik, 9430097D07Rik, 9530068E07Rik, 9830107B12Rik, 9930022D16Rik, 9930111J21Rik1,
9930111J21Rik2, A130051J06Rik, A130057D12Rik, A1bg, A1cf, A2m, A330017A19Rik, A3galt2, A430033K04Rik, A4galt, A530016L24Rik, A530064D06Rik, A530084C06Rik, A630001G21Rik, A630023A22Rik, A630076J17Rik, A630095N17Rik, A730015C16Rik, A730049H05Rik, A730061H03Rik, A730071L15Rik, A830005F24Rik, A830031A19Rik, A930002H24Rik, A930003A15Rik,
A930004D18Rik, A930033H14Rik, AA474408, AA986860, Aaas, Aacs, Aadac, Aadacl2fm3, Aadat, Aagab, Aak1, Aamdc, Aamp, Aanat, Aar2, Aard, Aars1, Aars2, Aarsd1, Aasdh, Aasdhppt, Aass, Aatf, Aatk, AB124611,
Abat, Abca1, Abca12, Abca14, Abca15, Abca17, Abca2, Abca3, Abca4, Abca5, Abca6, Abca7, Abca8a, Abca8b, Abca9, Abcb10, Abcb11, Abcb1a, Abcb1b, Abcb4, Abcb6, Abcb7, Abcb8, Abcb9, Abcc1,
Abcc10, Abcc12, Abcc2, Abcc3, Abcc4, Abcc5, Abcc6, Abcc8, Abcc9, Abcd1, Abcd2, Abcd3, Abcd4, Abce1, Abcf1, Abcf2, Abcf3, Abcg1, Abcg2, Abcg3, Abcg4, Abcg5, Abcg8, Abhd10, Abhd11,
Abhd12, Abhd13, Abhd14a, Abhd14b, Abhd15, Abhd16a, Abhd16b, Abhd17a, Abhd17b, Abhd17c, Abhd18, Abhd2, Abhd3, Abhd4, Abhd5, Abhd6, Abhd8, Abi1, Abi2, Abi3, Abi3bp, Abitram, Abl1, Abl2, Ablim1,
Ablim2, Ablim3, Abo, Abr, Abra, Abracl, Abraxas1, Abraxas2, Abt1, Abtb1, Abtb2, Abtb3, Acaa1a, Acaa1b, Acaa2, Acaca, Acacb, Acad10, Acad11, Acad12, Acad8, Acad9, Acadl, Acadm, Acads,
Acadsb, Acadvl, Acan, Acap1, Acap2, Acap3, Acat1, Acat2, Acat3, Acbd3, Acbd4, Acbd5, Acbd6, Acbd7, Accs, Accsl, Acd, Ace, Acer1, Acer2, Acer3, Ache, Acin1, Ackr3, Ackr4,
Acly, Acmsd, Acnat1, Acnat2, Aco1, Aco2, Acod1, Acot1, Acot10, Acot11, Acot12, Acot13, Acot2, Acot3, Acot4, Acot6, Acot7, Acot8, Acot9, Acox1, Acox2, Acox3, Acp1, Acp2, Acp3,
Acp4, Acp5, Acp6, Acp7, Acrbp, Acsbg1, Acsf2, Acsf3, Acsl1, Acsl3, Acsl4, Acsl5, Acsl6, Acsm1, Acsm2, Acsm3, Acsm5, Acss1, Acss2, Acss3, Acta1, Acta2, Actb, Acte1, Actg1,
Actg2, Actl10, Actl6a, Actl6b, Actl7a, Actl7b, Actl9, Actn1, Actn2, Actn3, Actn4, Actr10, Actr1a, Actr1b, Actr2, Actr3, Actr3b, Actr5, Actr6, Actr8, Actrt3, Acvr1, Acvr1b, Acvr1c, Acvr2a,
Acvr2b, Acvrl1, Acy1, Acy3, Acyp1, Acyp2, Ada, Adad1, Adad2, Adam10, Adam11, Adam12, Adam15, Adam17, Adam18, Adam19, Adam21, Adam22, Adam23, Adam26a, Adam3, Adam30, Adam32, Adam33, Adam5,
Adam6b, Adam8, Adam9, Adamts1, Adamts10, Adamts12, Adamts14, Adamts15, Adamts16, Adamts17, Adamts18, Adamts19, Adamts2, Adamts20, Adamts3, Adamts4, Adamts5, Adamts6, Adamts7, Adamts8, Adamts9, Adamtsl1, Adamtsl2, Adamtsl3, Adamtsl4,
Adamtsl5, Adap1, Adap2, Adar, Adarb1, Adarb2, Adat1, Adat2, Adat3, Adck1, Adck2, Adck5, Adcy1, Adcy10, Adcy2, Adcy3, Adcy4, Adcy5, Adcy7, Adcy8, Adcy9, Adcyap1, Adcyap1r1, Add1, Add3,
Adgb, Adgra1, Adgra2, Adgra3, Adgrb1, Adgrb2, Adgrb3, Adgre1, Adgre4, Adgre5, Adgrf1, Adgrg1, Adgrg2, Adgrg3, Adgrg5, Adgrg6, Adgrl1, Adgrl2, Adgrl3, Adgrl4, Adgrv1, Adh1, Adh4, Adh5, Adh7,
Adhfe1, Adi1, Adipor1, Adipor2, Adk, Adm, Adm2, Adnp, Adnp2, Ado, Adora1, Adora2a, Adora2b, Adora3, Adpgk, Adprh, Adprhl1, Adprm, Adprs, Adra1a, Adra1b, Adra1d, Adra2b, Adrb1, Adrb2,
Adrb3, Adrm1, Adsl, Adss1, Adss2, Adtrp, Aebp1, Aebp2, Aen, Afap1, Afap1l1, Afap1l2, Afdn, Aff1, Aff2, Aff4, Afg1l, Afg2a, Afg3l1, Afg3l2, Afm, Afmid, Afp, Aftph, Aga,
Agap1, Agap2, Agap3, Agbl1, Agbl2, Agbl3, Agbl4, Agbl5, Ager, Agfg1, Agfg2, Aggf1, Agk, Agl, Agmat, Agmo, Ago1, Ago2, Ago3, Ago4, Agpat1, Agpat2, Agpat3, Agpat4, Agpat5,
Agps, Agrn, Agrp, Agt, Agtpbp1, Agtr1a, Agtr1b, Agtr2, Agtrap, Agxt, Agxt2, Ahctf1, Ahcy, Ahcyl1, Ahcyl2, Ahdc1, Ahi1, Ahnak, Ahnak2, Ahrr, Ahsa1, Ahsa2, Ahsg, AI182371, AI854703,
AI987944, Aicda, Aida, Aif1, Aif1l, Aifm1, Aifm2, Aifm3, Aig1, Aim2, Aimp1, Aimp2, Aip, Aipl1, Aire, Airim, Ajap1, Ajm1, Ajuba, Ak1, AK157302, Ak2, Ak3, Ak4, Ak5,
Ak6, Ak7, Ak8, Ak9, Akain1, Akap1, Akap10, Akap11, Akap12, Akap13, Akap17b, Akap3, Akap5, Akap7, Akap8, Akap8l, Akap9, Akip1, Akirin1, Akirin2, Akna, Aknad1, Akr1a1, Akr1b1, Akr1b10,
Akr1b7, Akr1b8, Akr1c12, Akr1c13, Akr1c14, Akr1c18, Akr1c19, Akr1c20, Akr1c6, Akr1d1, Akr1e1, Akr7a5, Akt1, Akt1s1, Akt2, Akt3, Aktip, Alad, Alas1, Alb, Albfm1, Alcam, Aldh16a1, Aldh18a1, Aldh1a1,
Aldh1a2, Aldh1a3, Aldh1a7, Aldh1b1, Aldh1l1, Aldh1l2, Aldh2, Aldh3a1, Aldh3a2, Aldh3b1, Aldh3b2, Aldh4a1, Aldh5a1, Aldh6a1, Aldh7a1, Aldh8a1, Aldh9a1, Aldoa, Aldoart2, Aldob, Aldoc, Alg1, Alg10, Alg11, Alg12,
Alg13, Alg14, Alg2, Alg3, Alg5, Alg6, Alg8, Alg9, Alk, Alkal1, Alkbh1, Alkbh2, Alkbh3, Alkbh4, Alkbh5, Alkbh6, Alkbh7, Alkbh8, Allc, Alms1, Alox12, Alox12b, Alox12e, Alox15, Alox5,
Alox5ap, Alox8, Aloxe3, Alpk1, Alpk2, Alpk3, Alpl, Als2, Als2cl, Alx1, Alx3, Alyref, Alyref2, Alyreffm1, Amacr, Ambn, Ambp, Ambra1, Amd1, Amdhd1, Amdhd2, Amelx, Amer1, Amer2, Amer3,
Amfr, Amh, Amhr2, Amigo1, Amigo2, Amigo3, Ammecr1, Ammecr1l, Amn1, Amot, Amotl1, Amotl2, Ampd1, Ampd2, Ampd3, Amph, Amt, Amy1, Amz1, Amz2, Anapc1, Anapc10, Anapc11, Anapc13, Anapc15,
Anapc16, Anapc2, Anapc4, Anapc5, Anapc7, Ang, Ang2, Angel1, Angel2, Angpt1, Angpt2, Angpt4, Angptl1, Angptl2, Angptl3, Angptl4, Angptl6, Angptl8, Ank, Ank1, Ank2, Ank3, Ankar, Ankdd1a, Ankdd1b,
Ankef1, Ankfy1, Ankhd1, Ankib1, Ankk1, Ankle1, Ankle2, Ankmy1, Ankmy2, Ankra2, Ankrd1, Ankrd10, Ankrd11, Ankrd12, Ankrd13a, Ankrd13b, Ankrd13c, Ankrd13d, Ankrd16, Ankrd17, Ankrd2, Ankrd22, Ankrd23, Ankrd24, Ankrd26,
Ankrd27, Ankrd28, Ankrd29, Ankrd33, Ankrd33b, Ankrd34b, Ankrd35, Ankrd37, Ankrd39, Ankrd40, Ankrd40cl, Ankrd42, Ankrd44, Ankrd45, Ankrd46, Ankrd49, Ankrd50, Ankrd52, Ankrd54, Ankrd55, Ankrd6, Ankrd60, Ankrd61, Ankrd63, Ankrd68,
Ankrd9, Anks1, Anks1b, Anks3, Anks4b, Anks6, Ankub1, Ankzf1, Anln, Ano1, Ano10, Ano2, Ano3, Ano4, Ano5, Ano6, Ano7, Ano9, Anp32a, Anp32b, Anp32e, Anpep, Antkmt, Antxr1, Antxr2,
Anxa1, Anxa11, Anxa2, Anxa2r2, Anxa3, Anxa4, Anxa5, Anxa6, Anxa7, Anxa8, Aoah, Aoc1, Aoc1l1, Aoc2, Aopep, Aox1, Aox3, Aox4, Ap1ar, Ap1b1, Ap1g1, Ap1g2, Ap1m1, Ap1m2, Ap1s1,
Ap1s2, Ap1s3, Ap2a1, Ap2a2, Ap2b1, Ap2m1, Ap2s1, Ap3b1, Ap3b2, Ap3d1, Ap3m1, Ap3m2, Ap3s1, Ap3s2, Ap4b1, Ap4e1, Ap4m1, Ap4s1, Ap5b1, Ap5m1, Ap5s1, Ap5z1, Apaf1, Apba1, Apba2,
Apba3, Apbb1, Apbb1ip, Apbb2, Apbb3, Apc, Apc2, Apcdd1, Apcs, Apeh, Apela, Apex1, Apex2, Aph1a, Aph1b, Aph1c, Api5, Apip, Aplf, Aplnr, Aplp1, Aplp2, Apmap, Apoa1, Apoa2,
Apoa4, Apoa5, Apob, Apobec1, Apobec2, Apobec3, Apobec4, Apobr, Apoc1, Apoc2, Apoc3, Apoc4, Apoe, Apoh, Apol10b, Apol6, Apol7a, Apol7b, Apol7e, Apol8, Apol9b, Apold1, Apon, Apoo, App,
Appbp2, Appl1, Appl2, Aprt, Aptx, Aqp1, Aqp11, Aqp3, Aqp5, Aqp7, Aqp8, Aqp9, Aqr, Ar, Araf, Arap1, Arap2, Arap3, Arb2a, Arc, Arcn1, Arel1, Arf1, Arf2, Arf3,
Arf4, Arf5, Arf6, Arfgap1, Arfgap2, Arfgap3, Arfgef1, Arfgef2, Arfgef3, Arfip1, Arfip2, Arfrp1, Arg1, Arg2, Arglu1, Arhgap1, Arhgap10, Arhgap11a, Arhgap12, Arhgap15, Arhgap17, Arhgap18, Arhgap19, Arhgap20, Arhgap21,
Arhgap22, Arhgap23, Arhgap24, Arhgap25, Arhgap26, Arhgap27, Arhgap28, Arhgap29, Arhgap30, Arhgap31, Arhgap32, Arhgap33, Arhgap35, Arhgap36, Arhgap39, Arhgap4, Arhgap40, Arhgap42, Arhgap44, Arhgap45, Arhgap6, Arhgap8, Arhgap9, Arhgdia, Arhgdib,
Arhgdig, Arhgef1, Arhgef10, Arhgef10l, Arhgef11, Arhgef12, Arhgef15, Arhgef16, Arhgef17, Arhgef18, Arhgef19, Arhgef2, Arhgef25, Arhgef26, Arhgef28, Arhgef3, Arhgef33, Arhgef37, Arhgef39, Arhgef4, Arhgef40, Arhgef5, Arhgef6, Arhgef7, Arhgef9,
Arid1a, Arid1b, Arid2, Arid3a, Arid3b, Arid3c, Arid4a, Arid4b, Arid5a, Arid5b, Arih1, Arih2, Ark2c, Ark2n, Arl1, Arl10, Arl11, Arl13b, Arl14, Arl14ep, Arl15, Arl16, Arl2, Arl2bp, Arl3,
Arl4a, Arl4c, Arl4d, Arl5a, Arl5b, Arl5c, Arl6, Arl6ip1, Arl6ip4, Arl6ip5, Arl6ip6, Arl8a, Arl8b, Arl9, Armc1, Armc10, Armc12, Armc2, Armc3, Armc5, Armc6, Armc7, Armc8, Armc9, Armcx1,
Armcx2, Armcx3, Armcx4, Armcx5, Armcx6, Armh1, Armh2, Armh3, Arnt, Arnt2, Arpc1a, Arpc1b, Arpc2, Arpc3, Arpc4, Arpc5, Arpc5l, Arpin, Arpp19, Arpp21, Arrb1, Arrb2, Arrdc1, Arrdc2, Arrdc3,
Arrdc4, Arsa, Arsb, Arsg, Arsi, Arsj, Arsk, Art3, Art4, Art5, Artn, Arv1, Arvcf, Arx, Arxes1, Arxes2, As3mt, Asah1, Asap1, Asap2, Asap3, Asb1, Asb10, Asb11, Asb13,
Asb14, Asb15, Asb16, Asb2, Asb3, Asb4, Asb5, Asb6, Asb7, Asb8, Ascc1, Ascc2, Ascc3, Ascl1, Ascl2, Ascl3, Ascl4, Ascl5, Asf1a, Asf1b, Asgr1, Asgr2, Ash1l, Ash2l, Asic1,
Asic2, Asic3, Asic4, Asic5, Asl, Asns, Asnsd1, Aspa, Aspdh, Aspg, Asph, Asphd1, Asphd2, Aspm, Aspn, Aspscr1, Asrgl1, Ass1, Aste1, Astl, Astn1, Astn2, Asxl1, Asxl2, Asxl3,
Asz1, Atad1, Atad2, Atad2b, Atad3a, Atad5, Atat1, Atcay, Ate1, Atf1, Atf2, Atf3, Atf4, Atf5, Atf6, Atf6b, Atf7, Atf7ip, Atf7ip2, Atg10, Atg101, Atg12, Atg13, Atg14, Atg16l1,
Atg16l2, Atg2a, Atg2b, Atg3, Atg4a, Atg4b, Atg4c, Atg4d, Atg5, Atg7, Atg9a, Atg9b, Atic, Atl1, Atl2, Atl3, Atm, Atmin, Atn1, Atoh1, Atoh7, Atoh8, Atosa, Atosb, Atox1,
Atp10a, Atp10b, Atp10d, Atp11a, Atp11b, Atp11c, Atp12a, Atp13a1, Atp13a2, Atp13a3, Atp13a4, Atp1a1, Atp1a2, Atp1a3, Atp1b1, Atp1b2, Atp1b3, Atp23, Atp2a1, Atp2a2, Atp2a3, Atp2b1, Atp2b2, Atp2b4, Atp2c1,
Atp2c2, Atp4a, Atp4b, Atp5f1a, Atp5f1b, Atp5f1c, Atp5f1d, Atp5f1e, Atp5if1, Atp5mc1, Atp5mc2, Atp5mc3, Atp5me, Atp5mf, Atp5mg, Atp5mj, Atp5mk, Atp5pb, Atp5pd, Atp5pf, Atp5po, Atp6ap1, Atp6ap1l, Atp6ap2, Atp6v0a1,
Atp6v0a2, Atp6v0a4, Atp6v0b, Atp6v0c, Atp6v0d1, Atp6v0d2, Atp6v0e, Atp6v0e2, Atp6v1a, Atp6v1b2, Atp6v1c1, Atp6v1c2, Atp6v1d, Atp6v1e1, Atp6v1f, Atp6v1g1, Atp6v1g2, Atp6v1g3, Atp6v1h, Atp7a, Atp7b, Atp8a1, Atp8a2, Atp8b1, Atp8b2,
Atp8b3, Atp8b4, Atp8b5, Atp9a, Atp9b, Atpaf1, Atpaf2, Atpsckmt, Atr, Atraid, Atrip, Atrn, Atrnl1, Atrx, Atxn1, Atxn10, Atxn1l, Atxn2, Atxn2l, Atxn3, Atxn7, Atxn7l1, Atxn7l2, Atxn7l3, Atxn7l3b,
AU015836, AU040320, AU041133, Auh, Aunip, Aup1, Aurka, Aurkaip1, Aurkb, Aurkc, Auts2, Aven, Avil, Avl9, Avpi1, Avpr1a, AW146154, AW551984, AW554918, Awat2, Axdnd1, Axin1, Axin2, Axl, AY074887,
Azgp1, Azi2, Azin1, Azin2, B230104I21Rik, B230217C12Rik, B230307C23Rik, B2m, B3galnt1, B3galnt2, B3galt1, B3galt4, B3galt5, B3galt6, B3gat1, B3gat2, B3gat3, B3glct, B3gnt2, B3gnt3, B3gnt5, B3gnt7, B3gnt8, B3gnt9, B430218F22Rik,
B430305J03Rik, B4galnt1, B4galnt2, B4galnt3, B4galnt4, B4galt1, B4galt2, B4galt3, B4galt4, B4galt5, B4galt6, B4galt7, B4gat1, B930094E09Rik, B9d1, B9d2, Baalc, Baat, Babam1, Babam2, Bacc1, Bace1, Bace2, Bach1, Bach2,
Bad, Bag1, Bag2, Bag3, Bag4, Bag5, Bag6, Bahcc1, Bahd1, Baiap2, Baiap2l1, Baiap2l2, Baiap3, Bak1, Bambi, Banf1, Bank1, Banp, Bap1, Bard1, Barhl1, Barhl2, Barx1, Barx2, Basp1,
Batf, Batf2, Batf3, Bax, Baz1a, Baz1b, Baz2a, Baz2b, BB014433, Bbc3, Bbip1, Bbof1, Bbox1, Bbs1, Bbs10, Bbs12, Bbs2, Bbs4, Bbs5, Bbs7, Bbs9, Bbx, BC016579, BC024978, BC025920,
BC029722, BC034090, BC035044, BC048507, BC048562, BC049762, BC051142, BC106179, Bcam, Bcan, Bcap29, Bcap31, Bcar1, Bcar3, Bcas1, Bcas2, Bcas3, Bcat1, Bcat2, Bccip, Bcdin3d, Bche, Bckdha, Bckdhb, Bckdk,
Bcl10, Bcl11a, Bcl11b, Bcl2, Bcl2a1a, Bcl2a1b, Bcl2a1c, Bcl2a1d, Bcl2l1, Bcl2l10, Bcl2l11, Bcl2l12, Bcl2l13, Bcl2l14, Bcl2l15, Bcl2l2, Bcl3, Bcl6, Bcl6b, Bcl7a, Bcl7b, Bcl7c, Bcl9, Bcl9l, Bclaf1,
Bclaf3, Bco1, Bco2, Bcor, Bcorl1, Bcr, Bcs1l, Bdh1, Bdh2, Bdkrb1, Bdkrb2, Bdnf, Bdp1, Bean1, Becn1, Begain, Bend3, Bend4, Bend5, Bend6, Bend7, Best1, Best3, Bet1, Bet1l,
Bex1, Bex6, Bfar, Bfsp1, Bfsp2, Bglap2, Bgn, Bhlha15, Bhlhb9, Bhlhe40, Bhlhe41, Bhmt, Bhmt2, Bicc1, Bicd1, Bicd2, Bicdl1, Bicdl2, Bicral, Bid, Bik, Bin1, Bin2, Bin3, Birc2,
Birc3, Birc5, Birc6, Bivm, Blcap, Blk, Blm, Blmh, Blnk, Bloc1s1, Bloc1s2, Bloc1s3, Bloc1s4, Bloc1s5, Bloc1s6, Bltp1, Bltp3a, Bltp3b, Blvra, Blvrb, Blzf1, Bmal1, Bmal2, Bmf, Bmi1,
Bmp1, Bmp2, Bmp2k, Bmp3, Bmp4, Bmp5, Bmp6, Bmp7, Bmp8a, Bmp8b, Bmper, Bmpr1a, Bmpr1b, Bmpr2, Bms1, Bmx, Bmyc, Bnc1, Bnc2, Bnip1, Bnip2, Bnip3, Bnip3l, Bnip5, Bnipl,
Bod1, Bod1l, Bok, Bola1, Bola2, Bola3, Boll, Bop1, Bora, Borcs5, Borcs6, Borcs7, Borcs8, Bpgm, Bphl, Bpi, Bpifa2, Bpifa6, Bpifb1, Bpifb4, Bpifb5, Bpifb6, Bpifc, Bpnt1, Bpnt2,
Bptf, Braf, Brap, Brat1, Brca1, Brca2, Brcc3, Brd1, Brd10, Brd2, Brd3, Brd4, Brd7, Brd8, Brd8dc, Brd9, Brdt, Brf1, Brf2, Bri3, Bri3bp, Bricd5, Brinp1, Brinp2, Brinp3,
Brip1, Brix1, Brk1, Brme1, Brms1, Brms1l, Brox, Brpf1, Brpf3, Brsk1, Brsk2, Brwd1, Brwd3, Bscl2, Bsdc1, Bsg, Bsn, Bsnd, Bspry, Bst1, Bst2, Bsx, Btaf1, Btbd1, Btbd10,
Btbd16, Btbd18, Btbd19, Btbd2, Btbd3, Btbd6, Btbd7, Btbd8, Btbd9, Btc, Btd, Btf3, Btf3l4, Btg1, Btg2, Btg3, Btg4, Btk, Btla, Btn1a1, Btn2a2, Btnl1, Btnl10, Btnl2, Btnl9,
Btrc, Bub1, Bub1b, Bub3, Bud13, Bud23, Bud31, Bysl, Bzw1, Bzw2, C130032M10Rik, C130050O18Rik, C1d, C1galt1, C1galt1c1, C1qa, C1qb, C1qbp, C1qc, C1ql1, C1ql2, C1ql3, C1ql4, C1qtnf1, C1qtnf12,
C1qtnf2, C1qtnf3, C1qtnf4, C1qtnf5, C1qtnf6, C1qtnf7, C1qtnf9, C1ra, C1rb, C1rl, C1s1, C1s2, C2, C2cd2, C2cd2l, C2cd3, C2cd4a, C2cd4b, C2cd4c, C2cd4d, C2cd5, C3, C3ar1, C4b, C4bp,
C5ar1, C5ar2, C6, C730034F03Rik, C8a, C8b, C8g, C9, Ca1, Ca10, Ca11, Ca12, Ca13, Ca14, Ca15, Ca2, Ca3, Ca4, Ca5a, Ca5b, Ca6, Ca7, Ca8, Ca9, Caap1,
Cab39, Cab39l, Cabcoco1, Cabin1, Cables1, Cables2, Cabp1, Cabp2, Cabp7, Cabs1, Cabyr, Cacfd1, Cachd1, Cacna1a, Cacna1b, Cacna1c, Cacna1d, Cacna1e, Cacna1g, Cacna1h, Cacna1i, Cacna1s, Cacna2d1, Cacna2d2, Cacna2d3,
Cacna2d4, Cacnb1, Cacnb2, Cacnb3, Cacnb4, Cacng2, Cacng3, Cacng4, Cacng5, Cacng6, Cacng7, Cacng8, Cactin, Cacul1, Cacybp, Cad, Cadm1, Cadm2, Cadm3, Cadm4, Cadps, Cadps2, Cage1, Calb1, Calb2,
Calca, Calcb, Calcoco1, Calcoco2, Calcr, Calcrl, Cald1, Calhm2, Calhm5, Calhm6, Calm1, Calm2, Calm3, Calml3, Calml4, Caln1, Calr, Calr3, Calr4, Calu, Caly, Camk1, Camk1d, Camk1g, Camk2a,
Camk2b, Camk2d, Camk2g, Camk2n1, Camk2n2, Camk4, Camkk1, Camkk2, Camkmt, Camkv, Caml, Camp, Camsap1, Camsap2, Camta1, Camta2, Cand1, Cand2, Cant1, Canx, Cap1, Cap2, Capn1, Capn10, Capn11,
Capn12, Capn13, Capn15, Capn2, Capn3, Capn5, Capn7, Capn8, Capns1, Caprin1, Caprin2, Caps2, Capsl, Capstert, Capza1, Capza2, Capzb, Card10, Card11, Card14, Card19, Card6, Card9, Carf, Carhsp1,
Carinh, Carm1, Carmil1, Carmil3, Carnmt1, Carns1, Cars1, Cars2, Cartpt, Casc3, Casd1, Cask, Caskin1, Caskin2, Casp1, Casp12, Casp2, Casp3, Casp4, Casp6, Casp7, Casp8, Casp8ap2, Casp9, Casq1,
Casq2, Casr, Cass4, Cast, Castor1, Castor2, Casz1, Cat, Catip, Catsper2, Catsper4, Catsperb, Catsperd, Catspere2, Catsperg1, Catsperz, Cav1, Cav2, Cav3, Cavin1, Cavin2, Cavin3, Cavin4, Cbarp, Cbfa2t2,
Cbfa2t3, Cbfb, Cbl, Cblb, Cblc, Cbll1, Cbln1, Cbln2, Cbln3, Cbr1, Cbr1b, Cbr2, Cbr3, Cbr4, Cbs, Cbx1, Cbx2, Cbx4, Cbx5, Cbx6, Cbx7, Cbx8, Cby1, Cby3, Cc2d1a,
Cc2d1b, Cc2d2a, Ccar1, Ccar2, Ccbe1, Ccdc102a, Ccdc106, Ccdc107, Ccdc110, Ccdc112, Ccdc116, Ccdc117, Ccdc12, Ccdc120, Ccdc121, Ccdc121rt3, Ccdc122, Ccdc124, Ccdc125, Ccdc126, Ccdc127, Ccdc13, Ccdc134, Ccdc136, Ccdc137,
Ccdc138, Ccdc14, Ccdc141, Ccdc146, Ccdc148, Ccdc149, Ccdc15, Ccdc150, Ccdc154, Ccdc157, Ccdc158, Ccdc159, Ccdc160, Ccdc162, Ccdc163, Ccdc167, Ccdc169, Ccdc17, Ccdc170, Ccdc171, Ccdc174, Ccdc177, Ccdc18, Ccdc180, Ccdc181,
Ccdc184, Ccdc185, Ccdc186, Ccdc187, Ccdc190, Ccdc191, Ccdc192, Ccdc196, Ccdc198, Ccdc22, Ccdc24, Ccdc25, Ccdc28a, Ccdc28b, Ccdc3, Ccdc30, Ccdc32, Ccdc33, Ccdc34, Ccdc38, Ccdc39, Ccdc40, Ccdc42, Ccdc43, Ccdc47,
Ccdc50, Ccdc51, Ccdc57, Ccdc59, Ccdc6, Ccdc60, Ccdc61, Ccdc62, Ccdc63, Ccdc66, Ccdc68, Ccdc69, Ccdc71, Ccdc71l, Ccdc73, Ccdc74a, Ccdc77, Ccdc78, Ccdc8, Ccdc80, Ccdc81, Ccdc82, Ccdc83, Ccdc85a, Ccdc85b,
Ccdc85c, Ccdc86, Ccdc87, Ccdc88a, Ccdc88b, Ccdc88c, Ccdc89, Ccdc9, Ccdc90b, Ccdc91, Ccdc92, Ccdc92b, Ccdc93, Ccdc97, Ccdc9b, Ccer1, Ccer2, Cchcr1, Ccin, Cckar, Cckbr, Ccl1, Ccl12, Ccl17, Ccl2,
Ccl20, Ccl22, Ccl24, Ccl25, Ccl26, Ccl27a, Ccl3, Ccl4, Ccl5, Ccl6, Ccl7, Ccl8, Ccl9, Ccm2, Ccm2l, Ccn1, Ccn2, Ccn3, Ccn4, Ccn5, Ccn6, Ccna1, Ccna2, Ccnb1, Ccnb1ip1,
Ccnb2, Ccnb3, Ccnc, Ccnd1, Ccnd2, Ccnd3, Ccndbp1, Ccne1, Ccne2, Ccnf, Ccng1, Ccng2, Ccnh, Ccni, Ccnj, Ccnjl, Ccnk, Ccnl1, Ccnl2, Ccno, Ccnq, Ccnt1, Ccnt2, Ccny, Ccnyl1,
Ccp110, Ccpg1, Ccr1, Ccr10, Ccr1l1, Ccr2, Ccr3, Ccr4, Ccr5, Ccr6, Ccr7, Ccr9, Ccrl2, Ccs, Ccsap, Ccser1, Ccser2, Cct2, Cct3, Cct4, Cct5, Cct6b, Cct7, Cct8, Ccz1,
Cd101, Cd109, Cd14, Cd151, Cd160, Cd164, Cd164l2, Cd180, Cd19, Cd1d1, Cd1d2, Cd2, Cd200, Cd200r1, Cd200r3, Cd200r4, Cd209c, Cd22, Cd226, Cd244a, Cd247, Cd248, Cd24a, Cd27, Cd274,
Cd276, Cd28, Cd2ap, Cd2bp2, Cd300a, Cd300c, Cd300c2, Cd300e, Cd300lb, Cd300ld, Cd300ld3, Cd300lf, Cd300lg, Cd302, Cd320, Cd33, Cd34, Cd36, Cd37, Cd38, Cd3d, Cd3e, Cd3g, Cd4, Cd40,
Cd44, Cd46, Cd47, Cd48, Cd5, Cd52, Cd53, Cd55, Cd55b, Cd59a, Cd59b, Cd5l, Cd6, Cd63, Cd68, Cd69, Cd70, Cd72, Cd74, Cd79a, Cd79b, Cd80, Cd81, Cd82, Cd83,
Cd84, Cd86, Cd8a, Cd8b1, Cd9, Cd93, Cd96, Cd99l2, Cda, Cdadc1, Cdan1, Cdc123, Cdc14a, Cdc14b, Cdc16, Cdc20, Cdc20b, Cdc23, Cdc25a, Cdc25b, Cdc25c, Cdc26, Cdc27, Cdc34, Cdc34b,
Cdc37, Cdc37l1, Cdc40, Cdc42, Cdc42bpa, Cdc42bpb, Cdc42bpg, Cdc42ep1, Cdc42ep2, Cdc42ep3, Cdc42ep4, Cdc42ep5, Cdc42se1, Cdc42se2, Cdc45, Cdc50a, Cdc50b, Cdc50c, Cdc5l, Cdc6, Cdc7, Cdc73, Cdca2, Cdca3, Cdca4,
Cdca5, Cdca7, Cdca7l, Cdca8, Cdcp1, Cdcp2, Cdh1, Cdh10, Cdh11, Cdh12, Cdh13, Cdh15, Cdh17, Cdh18, Cdh2, Cdh20, Cdh22, Cdh23, Cdh24, Cdh26, Cdh3, Cdh4, Cdh5, Cdh6, Cdh7,
Cdh8, Cdh9, Cdhr18, Cdhr2, Cdhr4, Cdhr5, Cdin1, Cdip1, Cdipt, Cdiptos, Cdk1, Cdk10, Cdk11b, Cdk12, Cdk13, Cdk14, Cdk15, Cdk16, Cdk17, Cdk18, Cdk19, Cdk2, Cdk20, Cdk2ap1, Cdk2ap2,
Cdk4, Cdk5, Cdk5r1, Cdk5r2, Cdk5rap1, Cdk5rap2, Cdk5rap3, Cdk6, Cdk7, Cdk8, Cdk9, Cdkal1, Cdkl1, Cdkl2, Cdkl3, Cdkl4, Cdkl5, Cdkn1a, Cdkn1b, Cdkn1c, Cdkn2a, Cdkn2aip, Cdkn2b, Cdkn2c, Cdkn2d,
Cdkn3, Cdnf, Cdo1, Cdon, Cdpf1, Cdr2, Cdr2l, Cds1, Cds2, Cdt1, Cdv3, Cdx1, Cdx4, Cdyl, Cdyl2, Ceacam1, Ceacam10, Ceacam19, Ceacam2, Ceacam20, Ceacam9, Cebpa, Cebpb, Cebpd, Cebpe,
Cebpg, Cebpz, Cebpzos, Cecr2, Cel, Cela1, Cela2a, Cela3b, Celf1, Celf2, Celf3, Celf4, Celf5, Celf6, Celsr1, Celsr2, Celsr3, Cemip, Cemip2, Cenatac, Cend1, Cenpa, Cenpb, Cenpc1, Cenpe,
Cenpf, Cenph, Cenpi, Cenpk, Cenpl, Cenpm, Cenpn, Cenpo, Cenpp, Cenpq, Cenps, Cenpt, Cenpu, Cenpv, Cenpw, Cenpx, Cep104, Cep112, Cep120, Cep126, Cep128, Cep131, Cep135, Cep152, Cep162,
Cep164, Cep170, Cep170b, Cep19, Cep192, Cep20, Cep250, Cep290, Cep295, Cep350, Cep41, Cep43, Cep44, Cep55, Cep57, Cep57l1, Cep63, Cep68, Cep70, Cep72, Cep76, Cep78, Cep83, Cep85, Cep85l,
Cep89, Cep95, Cep97, Cept1, Cercam, Cerk, Cerkl, Cers1, Cers2, Cers3, Cers4, Cers5, Cers6, Cert1, Ces1a, Ces1b, Ces1c, Ces1d, Ces1e, Ces1f, Ces1g, Ces2a, Ces2b, Ces2c, Ces2e,
Ces2g, Ces2h, Ces3a, Ces3b, Cetn2, Cetn3, Cetn4, Cfap100, Cfap119, Cfap126, Cfap144, Cfap157, Cfap161, Cfap184, Cfap20, Cfap206, Cfap20dc, Cfap210, Cfap221, Cfap251, Cfap263, Cfap298, Cfap299, Cfap300, Cfap36,
Cfap410, Cfap44, Cfap45, Cfap46, Cfap47, Cfap52, Cfap53, Cfap54, Cfap57, Cfap58, Cfap61, Cfap65, Cfap69, Cfap70, Cfap73, Cfap74, Cfap77, Cfap91, Cfap97, Cfap97d1, Cfap97d2, Cfb, Cfdp1, Cfh, Cfhr1,
Cfhr2, Cfhr4, Cfi, Cfl1, Cfl2, Cflar, Cfp, Cftr, Cgas, Cggbp1, Cgn, Cgnl1, Cgref1, Cgrrf1, Ch25h, Chac1, Chac2, Chad, Chadl, Chaf1a, Chaf1b, Champ1, Chchd1, Chchd10, Chchd2,
Chchd2l2, Chchd3, Chchd4, Chchd5, Chchd6, Chchd7, Chd1, Chd1l, Chd2, Chd3, Chd4, Chd5, Chd6, Chd7, Chd8, Chd9, Chdh, Chek1, Chek2, Cherp, Chfr, Chga, Chi3l1, Chic1, Chic2,
Chid1, Chil3, Chil5, Chit1, Chka, Chkb, Chl1, Chml, Chmp1a, Chmp1b2, Chmp2a, Chmp2b, Chmp3, Chmp4b, Chmp4c, Chmp5, Chmp6, Chmp7, Chn1, Chn2, Chodl, Chordc1, Chp1, Chp2, Chpf,
Chpf2, Chpt1, Chrac1, Chrd, Chrdl1, Chrdl2, Chrm2, Chrm3, Chrm4, Chrm5, Chrna10, Chrna2, Chrna3, Chrna4, Chrna7, Chrna9, Chrnb1, Chrnb2, Chrnb4, Chrne, Chst1, Chst10, Chst11, Chst12, Chst13,
Chst14, Chst15, Chst2, Chst3, Chst5, Chst7, Chst8, Chst9, Chsy1, Chsy3, Chtf18, Chtf8, Chtop, Chuk, Churc1, Ciao1, Ciao2a, Ciao2b, Ciao3, Ciapin1, Ciart, Cib1, Cib2, Cib3, Cib4,
Cibar1, Cibar2, Cic, Cidea, Cideb, Cidec, Ciita, Cilk1, Cilp, Cilp2, Cimap1a, Cimap1b, Cimap1d, Cimap2, Cimap3, Cimip2a, Cimip2b, Cimip2c, Cimip3, Cimip5, Cinp, Cip2a, Cipc, Cirbp, Ciroz,
Cirsr, Cisd1, Cisd2, Cisd3, Cish, Cit, Cited1, Cited2, Cited4, Ciz1, CK137956, Ckap2, Ckap2l, Ckap4, Ckap5, Ckb, Cklf, Ckm, Ckmt1, Cks1b, Cks1brt, Cks2, Clasp1, Clasp2, Clasrp,
Clba1, Clca3a1, Clca3a2, Clca4b, Clcc1, Clcf1, Clcn1, Clcn2, Clcn3, Clcn4, Clcn5, Clcn6, Clcn7, Clcnka, Clcnkb, Cldn1, Cldn10, Cldn11, Cldn12, Cldn13, Cldn14, Cldn15, Cldn19, Cldn22, Cldn23,
Cldn24, Cldn3, Cldn34c1, Cldn34c4, Cldn4, Cldn5, Cldn6, Cldn7, Cldn9, Cldnd1, Cldnd2, Clec10a, Clec11a, Clec12a, Clec12b, Clec14a, Clec16a, Clec18a, Clec1a, Clec1b, Clec2d, Clec2e, Clec2h, Clec2i, Clec2l,
Clec2m, Clec4a1, Clec4a2, Clec4a3, Clec4a4, Clec4b1, Clec4d, Clec4e, Clec4f, Clec4g, Clec4n, Clec5a, Clec7a, Clec9a, Clgn, Clhc1, Clic1, Clic4, Clic5, Clic6, Clint1, Clip1, Clip2, Clip3, Clk1,
Clk2, Clk3, Clk4, Clmn, Clmp, Cln3, Cln5, Cln6, Cln8, Clnk, Clns1a, Clock, Clp1, Clpb, Clpp, Clps, Clptm1, Clptm1l, Clpx, Clrn1, Clrn2, Clrn3, Clspn, Clstn1, Clstn2,
Clstn3, Clta, Cltb, Cltc, Clu, Cluh, Clvs1, Clvs2, Clxn, Clybl, Cmah, Cmas, Cmbl, Cmc1, Cmc2, Cmc4, Cmip, Cmklr1, Cmklr2, Cmpk1, Cmpk2, Cmss1, Cmtm1, Cmtm3, Cmtm4,
Cmtm5, Cmtm6, Cmtm7, Cmtm8, Cmtr1, Cmtr2, Cmya5, CN725425, Cnbd2, Cnbp, Cndp2, Cnep1r1, Cnfn, Cnga1, Cnga3, Cnih1, Cnih2, Cnih3, Cnih4, Cnksr1, Cnksr2, Cnksr3, Cnmd, Cnn2, Cnn3,
Cnnm1, Cnnm2, Cnnm3, Cnnm4, Cnot1, Cnot10, Cnot11, Cnot12, Cnot2, Cnot3, Cnot4, Cnot6, Cnot6l, Cnot7, Cnot8, Cnot9, Cnp, Cnppd1, Cnpy1, Cnpy2, Cnpy3, Cnpy4, Cnr1, Cnr2, Cnrip1,
Cnst, Cntd1, Cntf, Cntfr, Cntln, Cntn1, Cntn2, Cntn4, Cntn5, Cntn6, Cntnap1, Cntnap2, Cntnap3, Cntnap4, Cntnap5a, Cntnap5b, Cntnap5c, Cntrl, Cntrob, Coa3, Coa4, Coa5, Coa6, Coa7, Coa8,
Coasy, Cobl, Cobll1, Coch, Cog1, Cog2, Cog3, Cog4, Cog5, Cog6, Cog7, Cog8, Coil, Col11a1, Col11a2, Col12a1, Col13a1, Col14a1, Col15a1, Col16a1, Col17a1, Col18a1, Col19a1, Col1a1, Col1a2,
Col20a1, Col22a1, Col23a1, Col24a1, Col25a1, Col26a1, Col27a1, Col28a1, Col2a1, Col3a1, Col4a1, Col4a2, Col4a5, Col5a1, Col5a2, Col5a3, Col6a1, Col6a2, Col6a3, Col6a5, Col6a6, Col7a1, Col8a1, Col8a2, Col9a1,
Col9a2, Col9a3, Colec12, Colgalt1, Colgalt2, Colq, Commd1, Commd10, Commd1b, Commd2, Commd3, Commd4, Commd5, Commd6, Commd7, Commd8, Commd9, Comp, Comt, Comtd1, Cop1, Copa, Copb1, Copb2, Cope,
Copg1, Copg2, Coprs, Cops2, Cops3, Cops4, Cops5, Cops6, Cops7a, Cops7b, Cops8, Cops9, Copz1, Copz2, Coq10a, Coq10b, Coq2, Coq3, Coq4, Coq5, Coq6, Coq7, Coq8a, Coq8b, Coq9,
Corin, Coro1a, Coro1b, Coro1c, Coro2a, Coro2b, Coro6, Coro7, Cotl1, Cox10, Cox11, Cox14, Cox15, Cox16, Cox17, Cox18, Cox19, Cox20, Cox4i1, Cox4i2, Cox5a, Cox5b, Cox5b-ps, Cox6a1, Cox6a2,
Cox6b1, Cox6b2, Cox6c, Cox7a1, Cox7a2, Cox7a2l, Cox7b, Cox7b2, Cox7c, Cox8a, Coxfa4, Coxfa4l3, Cp, Cpa1, Cpa3, Cpa5, Cpa6, Cpap, Cpb2, Cpd, Cpe, Cpeb1, Cpeb2, Cpeb3, Cpeb4,
Cped1, Cplane1, Cplane2, Cplx1, Cplx2, Cplx3, Cpm, Cpn1, Cpn2, Cpne1, Cpne2, Cpne3, Cpne4, Cpne5, Cpne7, Cpne8, Cpne9, Cpox, Cpped1, Cpq, Cps1, Cpsf1, Cpsf2, Cpsf3, Cpsf4,
Cpsf4l, Cpsf6, Cpsf7, Cpt1a, Cpt1c, Cpt2, Cptp, Cpvl, Cpxm1, Cpxm2, Cpz, Cr1l, Cr2, Crabp1, Crabp2, Cracd, Cracdl, Cracr2a, Cracr2b, Cradd, Cramp1, Crat, Crb1, Crb2, Crb3,
Crbn, Crcp, Creb1, Creb3, Creb3l1, Creb3l2, Creb3l3, Creb3l4, Creb5, Crebl2, Crebrf, Crebzf, Creg1, Creg2, Creld1, Creld2, Crem, Crhbp, Crhr1, Crhr2, Crim1, Crip1, Crip2, Crip3, Cript,
Cripto, Crisp1, Crisp2, Crisp3, Crisp4, Crispld1, Crispld2, Crk, Crkl, Crlf1, Crlf2, Crlf3, Crls1, Crmp1, Crnkl1, Crocc, Crot, Crp, Crppa, Crtac1, Crtam, Crtap, Crtc1, Crtc2, Crtc3,
Crx, Crxos, Cry1, Cry2, Cryaa, Cryab, Cryba1, Cryba2, Cryba4, Crybb1, Crybb3, Crybg1, Crybg2, Crybg3, Cryge, Crygn, Cryl1, Crym, Cryz, Cryzl1, Cryzl2, Cs, Csad, Csdc2, Csde1,
Cse1l, Csf1, Csf1r, Csf2, Csf2ra, Csf2rb, Csf2rb2, Csf3, Csf3r, Csgalnact1, Csgalnact2, Csk, Csmd1, Csmd2, Csmd3, Csn1s1, Csn1s2a, Csn2, Csn3, Csnk1a1, Csnk1d, Csnk1e, Csnk1g1, Csnk1g2, Csnk1g3,
Csnk2a1, Csnk2a2, Csnk2b, Cspg4, Cspg4b, Cspg5, Cspp1, Csrnp1, Csrnp2, Csrnp3, Csrp1, Csrp2, Csrp3, Cst12, Cst3, Cst6, Cst7, Csta3, Cstad, Cstb, Cstdc1, Cstdc2, Cstdc5, Cstf1, Cstf2
